Colitis, Ulcerative
Homo sapiens, Harmonizome dataset dbGAP Gene-Trait Associations

Set type: trait
Association: gene-trait associations curated from genetic association studies
Measurement: genetic association by data aggregation from genome-wide association and other genetic association studies

Genes (32):
CCHCR1 IL23R OTUD3 FCGR2A CARD9 APEH GNA12 PUS10 NXPE1 INAVA IL10 TNFSF15 DAP LSP1 RNF186 TNFRSF6B RTEL1 CCNY MST1 PARK7 BSN NKX2-3 ZFP90 GSDMB IL17REL
IL7R IL26 ADAD1 BTNL2 CIITA SATB2 LAMB1
